# microcephalic osteodysplastic primordial dwarfism type II

Organism: Xenopus laevis
Source: Alliance of Genome Resources disease annotations
Evidence codes: IEA electronic annotation

An osteochondrodysplasia that is a form of microcephalic osteodysplastic primordial dwarfism that has material basis in homozygous or compound heterozygous mutation in the PCNT gene, encoding pericentrin, on chromosome 21q22. It is characterized by intrauterine growth retardation, severe proportionate short stature, and microcephaly.

Associated genes (1):
- pcnt.L (pericentrin L homeolog): implicated via orthology, IEA based on PCNT (Hsa)

Identifier: DOID:0060609
Synonyms: Majewski osteodysplastic primordial dwarfism type II; microcephalic osteodysplastic primordial dwarfism, type 2; microcephalic osteodysplastic primordial dwarfism with tooth abnormalities; MOPD2; MOPD II; MOPDII
Parent terms: is a autosomal recessive disease; is a Microcephalic Osteodysplastic Primordial Dwarfism
